Organism: Bos taurus
Source: Gene Ontology annotations
Aspect: biological process
Evidence codes: IEA electronic annotation

Genes annotated directly (1):
- EDNRA (endothelin receptor type A): involved in, IEA

GO term: podocyte apoptotic process
Any apoptotic process in a glomerular visceral epithelial cell.
Identifier: GO:1903210
Synonyms: glomerular podocyte apoptotic process; glomerular visceral epithelial cell apoptotic process
Parent terms: is a epithelial cell apoptotic process
